Phenotype: sensitive to cycloheximide (part 3 of 3)
Species: Schizosaccharomyces pombe
Database: PomBase single-locus phenotype annotations
Description: A phenotype observed in the vegetative growth phase of the life cycle in which cells show increased sensitivity to cycloheximide. Cells stop growing (and may die) at a concentration of cycloheximide that allows wild type cells to grow.
Identifier: FYPO:0000104
Synonyms: hypersensitive to cycloheximide; sensitive to cycloheximide during vegetative growth
Parent terms: is a increased sensitivity to chemical during vegetative growth

Genes whose perturbation gives this phenotype, continued:
- rps2601: rps2601delta (deletion, cell growth assay) PMID:37787768
- rps2801: rps2801delta (deletion, cell growth assay) PMID:37787768; rps2801delta (deletion, cell growth assay) PMID:33223513
- rps2802: rps2802delta (deletion, cell growth assay) PMID:37787768
- rps3001: rps3001delta (deletion, cell growth assay) PMID:37787768
- rps3002: rps3002delta (deletion, cell growth assay) PMID:37787768
- rps401: rps401delta (deletion, cell growth assay) PMID:37787768
- rps402: rps402delta (deletion, cell growth assay) PMID:37787768
- rps403: rps403delta (deletion, cell growth assay) PMID:37787768
- rps502: rps502delta (deletion, cell growth assay) PMID:37787768
- rps801: rps801delta (deletion, cell growth assay) PMID:37787768
- rqh1: rqh1delta (deletion, cell growth assay) PMID:37787768
- rqt4: rqt4delta (deletion, cell growth assay) PMID:37787768
- rrp1: rrp1delta (deletion, cell growth assay) PMID:37787768
- rrp17: rrp17delta (deletion, cell growth assay) PMID:37787768
- rsa1: rsa1delta (deletion, cell growth assay) PMID:37787768
- rsa3: rsa3delta (deletion, cell growth assay) PMID:37787768
- rsc4: rsc4delta (deletion, cell growth assay) PMID:37787768
- rsn1: rsn1delta (deletion, cell growth assay) PMID:37787768
- rsv1: rsv1delta (deletion, cell growth assay) PMID:37787768
- rtc3: rtc3delta (deletion, cell growth assay) PMID:37787768
- rtn1: rtn1delta (deletion, cell growth assay) PMID:37787768
- rud3: rud3delta (deletion, cell growth assay) PMID:37787768
- rxt2: rxt2delta (deletion, cell growth assay) PMID:37787768
- ryh1: ryh1delta (deletion, cell growth assay) PMID:37787768
- sac12: sac12delta (deletion, cell growth assay) PMID:37787768
- saf1: saf1delta (deletion, cell growth assay) PMID:37787768
- saf4: saf4delta (deletion, cell growth assay) PMID:37787768
- saf5 (protein saf5): saf5delta (deletion, cell growth assay) PMID:37787768
- sal3: sal3delta (deletion, cell growth assay) PMID:37787768
- sap14: sap14delta (deletion, cell growth assay) PMID:37787768
- sbh1: sbh1delta (deletion, cell growth assay) PMID:37787768
- scd1: scd1delta (deletion, cell growth assay) PMID:25552606
- scd2: scd2delta (deletion, cell growth assay) PMID:37787768
- sce3: sce3delta (deletion, cell growth assay) PMID:25375137
- sck2: sck2delta (deletion, cell growth assay) PMID:15821139
- scn1: scn1-17 (nucleotide_mutation, Not assayed or wild type, cell growth assay) PMID:15126629
- scn2: scn2-7 (nucleotide_mutation, Not assayed or wild type, cell growth assay) PMID:15126629
- scs7 (sphingolipid alpha-hydroxylase): scs7delta (deletion, cell growth assay) PMID:37787768
- sdc1: sdc1delta (deletion, cell growth assay) PMID:37787768
- sde2: sde2delta (deletion, cell growth assay) PMID:37787768
- sdg1: sdg1delta (deletion, cell growth assay) PMID:37787768
- sec28: sec28delta (deletion, cell growth assay) PMID:37787768
- sec6102: ssh1delta (deletion, cell growth assay) PMID:37787768
- sec65: sec65delta (deletion, cell growth assay) PMID:37787768
- sec67: sec67delta (deletion, cell growth assay) PMID:37787768
- sec72: sec72delta (deletion, cell growth assay) PMID:37787768
- sen1: sen1delta (deletion, cell growth assay) PMID:37787768
- sep1: sep1delta (deletion, cell growth assay) PMID:37787768
- ser3: ser3delta (deletion, cell growth assay) PMID:37787768
- set1: set1delta (deletion, cell growth assay) PMID:37787768
- set13: set13delta (deletion, cell growth assay) PMID:37787768
- set3 (putative histone H3 lysine methyltransferase Set3): set3delta (deletion, cell growth assay) PMID:37787768
- set7: set7delta (deletion, cell growth assay) PMID:37787768
- sft1: sft1delta (deletion, cell growth assay) PMID:37787768
- sgf11: sgf11delta (deletion, cell growth assay) PMID:37787768
- sgf29: sgf29delta (deletion, cell growth assay) PMID:37787768
- sgf73: sgf73delta (deletion, cell growth assay) PMID:37787768
- sgo2: sgo2delta (deletion, cell growth assay) PMID:37787768
- sgp1: sgp1delta (deletion, cell growth assay) PMID:37787768
- shd1 (Sla1 family protein Shd1): shd1delta (deletion, cell growth assay) PMID:37787768
- shm1: shm1delta (deletion, cell growth assay) PMID:37787768
- sib3: sib3delta (deletion, cell growth assay) PMID:37787768
- sip1: sip1delta (deletion, cell growth assay) PMID:37787768
- sir1: sir1delta (deletion, cell growth assay) PMID:37787768
- skb1 (protein arginine N-methyltransferase Skb1): skb1delta (deletion, cell growth assay) PMID:37787768
- ski3: ski3delta (deletion, cell growth assay) PMID:37787768
- ski7: ski7delta (deletion, cell growth assay) PMID:37787768
- slm1: slm1delta (deletion, cell growth assay) PMID:37787768
- sls1: sls1delta (deletion, cell growth assay) PMID:37787768
- slx4: slx4delta (deletion, cell growth assay) PMID:37787768
- slx9: slx9delta (deletion, cell growth assay) PMID:37787768
- smd3: smd3delta (deletion, cell growth assay) PMID:37787768
- smp1: smp1delta (deletion, cell growth assay) PMID:37787768
- smp4 (protein Smp4): smp4delta (deletion, cell growth assay) PMID:37787768
- snd301: snd301delta (deletion, cell growth assay) PMID:37787768
- snf5: snf5delta (deletion, cell growth assay) PMID:37787768
- sno1: sno1delta (deletion, cell growth assay) PMID:37787768
- snt1: snt1delta (deletion, cell growth assay) PMID:37787768
- snt2: snt2delta (deletion, cell growth assay) PMID:37787768
- snx3: snx3delta (deletion, cell growth assay) PMID:37787768
- snz1: snz1delta (deletion, cell growth assay) PMID:37787768
- sor1: sor1delta (deletion, cell growth assay) PMID:37787768
- spc1: spc1delta (deletion, cell growth assay) PMID:37787768
- spc19: spc19delta (deletion, cell growth assay) PMID:37787768
- spc34: spc34delta (deletion, cell growth assay) PMID:37787768
- spd2: spd2delta (deletion, cell growth assay) PMID:37787768
- spe2: spe2delta (deletion, cell growth assay) PMID:37787768
- spf1: spf1delta (deletion, cell growth assay) PMID:37787768
- spk1: spk1delta (deletion, cell growth assay) PMID:15821139
- spn1: spn1delta (deletion, cell growth assay) PMID:37787768
- spn4: spn4delta (deletion, cell growth assay) PMID:37787768
- spo20: spo20delta (deletion, cell growth assay) PMID:37787768
- spo9: spo9delta (deletion, cell growth assay) PMID:37787768
- SPOM_SPAC1039.04: SPAC1039.04delta (deletion, cell growth assay) PMID:37787768
- SPOM_SPAC1039.07C: SPAC1039.07cdelta (deletion, cell growth assay) PMID:37787768
- SPOM_SPAC1039.08: soa1delta (deletion, cell growth assay) PMID:37787768
- SPOM_SPAC1093.07: SPAC1093.07delta (deletion, cell growth assay) PMID:37787768
- SPOM_SPAC10F6.15: SPAC10F6.15delta (deletion, cell growth assay) PMID:37787768
- SPOM_SPAC11D3.09: agm1delta (deletion, cell growth assay) PMID:37787768
- SPOM_SPAC13C5.04: SPAC13C5.04delta (deletion, cell growth assay) PMID:37787768
- SPOM_SPAC14C4.10C: SPAC14C4.10cdelta (deletion, cell growth assay) PMID:37787768
- SPOM_SPAC1705.02: SPAC1705.02delta (deletion, cell growth assay) PMID:37787768
- SPOM_SPAC17H9.06C: SPAC17H9.06cdelta (deletion, cell growth assay) PMID:37787768
- SPOM_SPAC1805.14: SPAC1805.14delta (deletion, cell growth assay) PMID:37787768
- SPOM_SPAC1805.16C: SPAC1805.16cdelta (deletion, cell growth assay) PMID:37787768
- SPOM_SPAC186.07C: SPAC186.07cdelta (deletion, cell growth assay) PMID:37787768
- SPOM_SPAC1952.06C: SPAC1952.06cdelta (deletion, cell growth assay) PMID:37787768
- SPOM_SPAC1B2.06 (uncharacterized protein): SPAC1B2.06delta (deletion, cell growth assay) PMID:37787768
- SPOM_SPAC1B3.15C: SPAC1B3.15cdelta (deletion, cell growth assay) PMID:37787768
- SPOM_SPAC1B3.20: SPAC1B3.20delta (deletion, cell growth assay) PMID:25552606; SPAC1B3.20delta (deletion, cell growth assay) PMID:37787768
- SPOM_SPAC1F12.10C: SPAC1F12.10cdelta (deletion, cell growth assay) PMID:37787768
- SPOM_SPAC1F5.03C: SPAC1F5.03cdelta (deletion, cell growth assay) PMID:37787768
- SPOM_SPAC227.17C: rea1delta (deletion, cell growth assay) PMID:37787768
- SPOM_SPAC22A12.14C: SPAC22A12.14cdelta (deletion, cell growth assay) PMID:37787768
- SPOM_SPAC22A12.17C: SPAC22A12.17cdelta (deletion, cell growth assay) PMID:37787768
- SPOM_SPAC22F8.05: SPAC22F8.05delta (deletion, cell growth assay) PMID:37787768
- SPOM_SPAC23G3.05C: rax1delta (deletion, cell growth assay) PMID:37787768
- SPOM_SPAC25B8.08: SPAC25B8.08delta (deletion, cell growth assay) PMID:37787768
- SPOM_SPAC26H5.07C: SPAC26H5.07cdelta (deletion, cell growth assay) PMID:37787768
- SPOM_SPAC27E2.01: SPAC27E2.01delta (deletion, cell growth assay) PMID:37787768
- SPOM_SPAC27E2.03C: ola1delta (deletion, cell growth assay) PMID:37787768
- SPOM_SPAC27E2.11C: SPAC27E2.11cdelta (deletion, cell growth assay) PMID:37787768
- SPOM_SPAC27E2.12: SPAC27E2.12delta (deletion, cell growth assay) PMID:37787768
- SPOM_SPAC27F1.10: SPAC27F1.10delta (deletion, cell growth assay) PMID:37787768
- SPOM_SPAC29B12.14C: SPAC29B12.14cdelta (deletion, cell growth assay) PMID:37787768
- SPOM_SPAC2F3.18C: SPAC2F3.18cdelta (deletion, cell growth assay) PMID:37787768
- SPOM_SPAC2H10.04 (uncharacterized protein): SPAC2H10.04delta (deletion, cell growth assay) PMID:37787768
- SPOM_SPAC323.07C: SPAC323.07cdelta (deletion, cell growth assay) PMID:37787768
- SPOM_SPAC3H8.08C: SPAC3H8.08cdelta (deletion, cell growth assay) PMID:37787768
- SPOM_SPAC458.02C: SPAC458.02cdelta (deletion, cell growth assay) PMID:37787768
- SPOM_SPAC4H3.01: SPAC4H3.01delta (deletion, cell growth assay) PMID:37787768
- SPOM_SPAC4H3.03C: SPAC4H3.03cdelta (deletion, cell growth assay) PMID:37787768
- SPOM_SPAC4H3.04C (uncharacterized protein): SPAC4H3.04cdelta (deletion, cell growth assay) PMID:37787768
- SPOM_SPAC4H3.06: rss1delta (deletion, cell growth assay) PMID:37787768
- SPOM_SPAC4H3.16: SPAC4H3.16delta (deletion, cell growth assay) PMID:37787768
- SPOM_SPAC4H3.17: SPAC4H3.17delta (deletion, cell growth assay) PMID:37787768
- SPOM_SPAC607.07C: SPAC607.07cdelta (deletion, cell growth assay) PMID:37787768
- SPOM_SPAC644.13C: yip4delta (deletion, cell growth assay) PMID:37787768
- SPOM_SPAC683.03 (uncharacterized protein): SPAC683.03delta (deletion, cell growth assay) PMID:37787768
- SPOM_SPAC6B12.04C: SPAC6B12.04cdelta (deletion, cell growth assay) PMID:37787768
- SPOM_SPAC6F6.11C: SPAC6F6.11cdelta (deletion, cell growth assay) PMID:37787768
- SPOM_SPAC6F6.13C: SPAC6F6.13cdelta (deletion, cell growth assay) PMID:37787768
- SPOM_SPAC7D4.12C: SPAC7D4.12cdelta (deletion, cell growth assay) PMID:37787768
- SPOM_SPAC7D4.13C: SPAC7D4.13cdelta (deletion, cell growth assay) PMID:37787768
- SPOM_SPAC824.09C: age1delta (deletion, cell growth assay) PMID:37787768
- SPOM_SPAC8E11.05C: laa2delta (deletion, cell growth assay) PMID:37787768
- SPOM_SPAC8E11.10: SPAC8E11.10delta (deletion, cell growth assay) PMID:37787768
- SPOM_SPAC9.02C: SPAC9.02cdelta (deletion, cell growth assay) PMID:37787768
- SPOM_SPAC9.11: SPAC9.11delta (deletion, cell growth assay) PMID:37787768
- SPOM_SPAC9G1.07: SPAC9G1.07delta (deletion, cell growth assay) PMID:37787768
- SPOM_SPAC9G1.08C: phi1delta (deletion, cell growth assay) PMID:37787768
- SPOM_SPAP27G11.16: SPAP27G11.16delta (deletion, cell growth assay) PMID:37787768
- SPOM_SPAP8A3.07C (phospho-2-dehydro-3-deoxyheptonate aldolase): aro3delta (deletion, cell growth assay) PMID:37787768
- SPOM_SPAPB15E9.06: SPAPB15E9.06delta (deletion, cell growth assay) PMID:37787768
- SPOM_SPBC11C11.01: SPBC11C11.01delta (deletion, cell growth assay) PMID:37787768
- SPOM_SPBC1271.05C: SPBC1271.05cdelta (deletion, cell growth assay) PMID:37787768
- SPOM_SPBC12D12.05C: SPBC12D12.05cdelta (deletion, cell growth assay) PMID:37787768
- SPOM_SPBC15C4.06C: rnf181delta (deletion, cell growth assay) PMID:37787768
- SPOM_SPBC15D4.13C: SPBC15D4.13cdelta (deletion, cell growth assay) PMID:37787768
- SPOM_SPBC1604.03C: SPBC1604.03cdelta (deletion, cell growth assay) PMID:37787768
- SPOM_SPBC1604.16C: SPBC1604.16cdelta (deletion, cell growth assay) PMID:37787768
- SPOM_SPBC1683.12: SPBC1683.12delta (deletion, cell growth assay) PMID:37787768
- SPOM_SPBC16A3.14 (mitochondrial ribosomal protein subunit S26): SPBC16A3.14delta (deletion, cell growth assay) PMID:37787768
- SPOM_SPBC16E9.20: SPBC16E9.20delta (deletion, cell growth assay) PMID:37787768
- SPOM_SPBC16G5.17: SPBC16G5.17delta (deletion, cell growth assay) PMID:37787768
- SPOM_SPBC1703.13C: mir1delta (deletion, cell growth assay) PMID:37787768
- SPOM_SPBC17A3.05C: SPBC17A3.05cdelta (deletion, cell growth assay) PMID:37787768
- SPOM_SPBC1861.05: SPBC1861.05delta (deletion, cell growth assay) PMID:37787768
- SPOM_SPBC18E5.01: SPBC18E5.01delta (deletion, cell growth assay) PMID:37787768
- SPOM_SPBC18E5.08: SPBC18E5.08delta (deletion, cell growth assay) PMID:37787768
- SPOM_SPBC18E5.10: SPBC18E5.10delta (deletion, cell growth assay) PMID:37787768
- SPOM_SPBC18E5.14C: SPBC18E5.14cdelta (deletion, cell growth assay) PMID:37787768
- SPOM_SPBC19C7.04C: gsr1delta (deletion, cell growth assay) PMID:37787768
- SPOM_SPBC19C7.11: SPBC19C7.11delta (deletion, cell growth assay) PMID:37787768
- SPOM_SPBC20F10.02C: SPBC20F10.02cdelta (deletion, cell growth assay) PMID:37787768
- SPOM_SPBC21.03C (EVE domain (PUA-related) protein, implicated in tRNA metabolism (possible RNA binding domain associated with tRNA methyltransferases)): SPBC21.03cdelta (deletion, cell growth assay) PMID:37787768
- SPOM_SPBC215.01: gyp4delta (deletion, cell growth assay) PMID:37787768
- SPOM_SPBC21C3.14C: SPBC21C3.14cdelta (deletion, cell growth assay) PMID:37787768
- SPOM_SPBC23G7.10C: SPBC23G7.10cdelta (deletion, cell growth assay) PMID:37787768
- SPOM_SPBC365.16: SPBC365.16delta (deletion, cell growth assay) PMID:37787768
- SPOM_SPBC3E7.11C: SPBC3E7.11cdelta (deletion, cell growth assay) PMID:37787768
- SPOM_SPBC4.02C: SPBC4.02cdelta (deletion, cell growth assay) PMID:37787768
- SPOM_SPBC405.02C: SPBC405.02cdelta (deletion, cell growth assay) PMID:37787768
- SPOM_SPBC428.10: SPBC428.10delta (deletion, cell growth assay) PMID:37787768
- SPOM_SPBC428.12C (peptidyl-prolyl cis-trans isomerase E): SPBC428.12cdelta (deletion, cell growth assay) PMID:25375137; SPBC428.12cdelta (deletion, cell growth assay) PMID:37787768
- SPOM_SPBC530.11C: SPBC530.11cdelta (deletion, cell growth assay) PMID:37787768
- SPOM_SPBC557.02C (uncharacterized protein): SPBC557.02cdelta (deletion, cell growth assay) PMID:37787768
- SPOM_SPBC56F2.05C: SPBC56F2.05cdelta (deletion, cell growth assay) PMID:37787768
- SPOM_SPBC577.11 (uncharacterized protein): SPBC577.11delta (deletion, cell growth assay) PMID:37787768
- SPOM_SPBC651.04 (uncharacterized protein): SPBC651.04delta (deletion, cell growth assay) PMID:37787768
- SPOM_SPBC651.07: SPBC651.07delta (deletion, cell growth assay) PMID:37787768
- SPOM_SPBC660.17C: SPBC660.17cdelta (deletion, cell growth assay) PMID:37787768
- SPOM_SPBC685.08: SPBC685.08delta (deletion, cell growth assay) PMID:37787768
- SPOM_SPBC713.07C: SPBC713.07cdelta (deletion, cell growth assay) PMID:37787768
- SPOM_SPBC713.14C: SPBC713.14cdelta (deletion, cell growth assay) PMID:37787768
- SPOM_SPBC887.02: SPBC887.02delta (deletion, cell growth assay) PMID:37787768
- SPOM_SPBC9B6.11C (CCR4/nocturin family endoribonuclease): SPBC9B6.11cdelta (deletion, cell growth assay) PMID:37787768
- SPOM_SPBP23A10.17: SPBP23A10.17delta (deletion, cell growth assay) PMID:37787768
- SPOM_SPBP35G2.04C: SPBP35G2.04cdelta (deletion, cell growth assay) PMID:37787768
- SPOM_SPBP4H10.17C: SPBP4H10.17cdelta (deletion, cell growth assay) PMID:37787768
- SPOM_SPBPB10D8.07C: ssu4delta (deletion, cell growth assay) PMID:37787768
- SPOM_SPBPB21E7.05: SPBPB21E7.05delta (deletion, cell growth assay) PMID:37787768
- SPOM_SPBPB7E8.02: SPBPB7E8.02delta (deletion, cell growth assay) PMID:37787768
- SPOM_SPBPJ4664.02: SPBPJ4664.02delta (deletion, cell growth assay) PMID:37787768
- SPOM_SPCC11E10.09C: SPCC11E10.09cdelta (deletion, cell growth assay) PMID:37787768
- SPOM_SPCC1259.08 (uncharacterized protein): SPCC1259.08delta (deletion, cell growth assay) PMID:37787768
- SPOM_SPCC1259.16: SPCC1259.16delta (deletion, cell growth assay) PMID:37787768
- SPOM_SPCC126.08C: SPCC126.08cdelta (deletion, cell growth assay) PMID:37787768
- SPOM_SPCC1494.08C: SPCC1494.08cdelta (deletion, cell growth assay) PMID:37787768
- SPOM_SPCC16C4.04: pex26delta (deletion, cell growth assay) PMID:37787768
- SPOM_SPCC18.17C: hsm3delta (deletion, cell growth assay) PMID:37787768
- SPOM_SPCC18B5.05C: SPCC18B5.05cdelta (deletion, cell growth assay) PMID:37787768
- SPOM_SPCC191.05C: SPCC191.05cdelta (deletion, cell growth assay) PMID:37787768
- SPOM_SPCC285.05: SPCC285.05delta (deletion, cell growth assay) PMID:37787768
- SPOM_SPCC297.05: SPCC297.05delta (deletion, cell growth assay) PMID:37787768
- SPOM_SPCC306.11: SPCC306.11delta (deletion, cell growth assay) PMID:37787768
- SPOM_SPCC320.03 (transcription factor): rgt1delta (deletion, cell growth assay) PMID:37787768
- SPOM_SPCC320.05: sul3delta (deletion, cell growth assay) PMID:37787768
- SPOM_SPCC330.19C: SPCC330.19cdelta (deletion, cell growth assay) PMID:37787768
- SPOM_SPCC417.09C: sdr1delta (deletion, cell growth assay) PMID:37787768
- SPOM_SPCC4F11.03C: SPCC4F11.03cdelta (deletion, cell growth assay) PMID:37787768
- SPOM_SPCC4G3.03: SPCC4G3.03delta (deletion, cell growth assay) PMID:37787768
- SPOM_SPCC553.12C: SPCC553.12cdelta (deletion, cell growth assay) PMID:37787768
- SPOM_SPCC584.03C: SPCC584.03cdelta (deletion, cell growth assay) PMID:37787768
- SPOM_SPCC594.02C (uncharacterized protein): SPCC594.02cdelta (deletion, cell growth assay) PMID:37787768
- SPOM_SPCC594.04C: SPCC594.04cdelta (deletion, cell growth assay) PMID:37787768
- SPOM_SPCC645.12C: SPCC645.12cdelta (deletion, cell growth assay) PMID:37787768
- SPOM_SPCC663.18: SPCC663.18delta (deletion, cell growth assay) PMID:37787768
- SPOM_SPCC70.08C: SPCC70.08cdelta (deletion, cell growth assay) PMID:37787768
- SPOM_SPCC74.04: SPCC74.04delta (deletion, cell growth assay) PMID:37787768
- SPOM_SPCC757.13: SPCC757.13delta (deletion, cell growth assay) PMID:37787768
- SPOM_SPCC794.15: SPCC794.15delta (deletion, cell growth assay) PMID:37787768
- SPOM_SPCPB1C11.03: SPCPB1C11.03delta (deletion, cell growth assay) PMID:37787768
- spt20: spt20delta (deletion, cell growth assay) PMID:33223513
- spt6: spt6delta (deletion, cell growth assay) PMID:25375137; spt6-1 (partial_amino_acid_deletion, Not assayed or wild type, cell growth assay) PMID:21844224
- spt7 (SAGA complex bromodomain subunit Spt7): spt7delta (deletion, cell growth assay) PMID:33223513
- sqs1: sqs1delta (deletion, cell growth assay) PMID:37787768
- srb11: srb11delta (deletion, cell growth assay) PMID:37787768
- sro7: sro7delta (deletion, cell growth assay) PMID:37787768
- srp14: srp14delta (deletion, cell growth assay) PMID:37787768
- srp40: srp40delta (deletion, cell growth assay) PMID:37787768
- sry1: sry1delta (deletion, cell growth assay) PMID:37787768
- ssn6: ssn6delta (deletion, cell growth assay) PMID:37787768
- ssp2: ssp2delta (deletion, cell growth assay) PMID:37787768
- ssr4: ssr4delta (deletion, cell growth assay) PMID:37787768
- sst1: sst1delta (deletion, cell growth assay) PMID:37787768
- sst2: sst2delta (deletion, cell growth assay) PMID:37787768
- stc1: stc1delta (deletion, cell growth assay) PMID:37787768
- ste20: ste20delta (deletion, cell growth assay) PMID:37787768
- ste24: ste24delta (deletion, cell growth assay) PMID:37787768
- sti1: sti1delta (deletion, cell growth assay) PMID:37787768
- sty1: sty1delta (deletion, cell growth assay) PMID:15821139; sty1delta (deletion, cell growth assay) PMID:37787768; sty1delta (deletion, cell growth assay) PMID:9585505
- sua1: sua1delta (deletion, cell growth assay) PMID:37787768
- sul2: sul2delta (deletion, cell growth assay) PMID:37787768
- sus1: sus1delta (deletion, cell growth assay) PMID:37787768
- svf1: svf1delta (deletion, cell growth assay) PMID:37787768
- svp26: svp26delta (deletion, cell growth assay) PMID:37787768
- swc2: swc2delta (deletion, cell growth assay) PMID:37787768
- swc3: swc3delta (deletion, cell growth assay) PMID:37787768
- swc5: swc5delta (deletion, cell growth assay) PMID:37787768
- swd1: swd1delta (deletion, cell growth assay) PMID:37787768
- swd3: swd3delta (deletion, cell growth assay) PMID:37787768
- swi3: swi3delta (deletion, cell growth assay) PMID:37787768
- swi6: swi6delta (deletion, cell growth assay) PMID:37787768
- swr1 (Swr1 complex histone chaperone module subunit, SNF2 family ATP-dependent chromatin remodeller Swr1): swr1delta (deletion, cell growth assay) PMID:37787768
- swt1: swt1delta (deletion, cell growth assay) PMID:37787768
- syp1: syp1delta (deletion, cell growth assay) PMID:37787768
- syt22: syt22delta (deletion, cell growth assay) PMID:37787768
- tad1: tad1delta (deletion, cell growth assay) PMID:37787768
- tad3: tad3-1 (amino_acid_mutation, cell growth assay) PMID:17875641
- tah18: tah18delta (deletion, cell growth assay) PMID:37787768
- tam6: dmo2delta (deletion, cell growth assay) PMID:37787768
- tan1: tan1delta (deletion, cell growth assay) PMID:37787768
- tcb3: tcb3delta (deletion, cell growth assay) PMID:37787768
- tco89: tco89delta (deletion, cell growth assay) PMID:37787768
- tdh1: tdh1delta (deletion, cell growth assay) PMID:37787768
- tea4: tea4delta (deletion, cell growth assay) PMID:37787768
- tfs1: tfs1delta (deletion, cell growth assay) PMID:34984977; tfs1delta (deletion, cell growth assay) PMID:37787768
- tgp1 (plasma membrane glycerophosphodiester transmembrane transporter): tgp1delta (deletion, cell growth assay) PMID:37787768
- thi201: thi201delta (deletion, cell growth assay) PMID:37787768
- thi4: thi4delta (deletion, cell growth assay) PMID:37787768
- thi9: thi9delta (deletion, cell growth assay) PMID:37787768
- tho5: tho5delta (deletion, cell growth assay) PMID:37787768
- tho7: tho7delta (deletion, cell growth assay) PMID:37787768
- tip41: tip41delta (deletion, cell growth assay) PMID:37787768
- tit1: tit1delta (deletion, cell growth assay) PMID:37787768
- tlg2: tlg2delta (deletion, cell growth assay) PMID:37787768
- tls1: tls1delta (deletion, cell growth assay) PMID:37787768
- tma23: tma23delta (deletion, cell growth assay) PMID:37787768
- toe1: toe1delta (deletion, cell growth assay) PMID:37787768
- toe3: toe3delta (deletion, cell growth assay) PMID:37787768
- tom5: tom5delta (deletion, cell growth assay) PMID:37787768
- tom7: tom7delta (deletion, cell growth assay) PMID:37787768
- tor1: tor1delta (deletion, cell growth assay) PMID:37787768
- tos4: tos4delta (deletion, cell growth assay) PMID:37787768
- tpp1: tpp1delta (deletion, cell growth assay) PMID:37787768
- tps1: tps1delta (deletion, cell growth assay) PMID:37787768
- tps3: tps3delta (deletion, cell growth assay) PMID:37787768
- trm10: trm10delta (deletion, cell growth assay) PMID:37787768
- trm401: trm401delta (deletion, cell growth assay) PMID:37787768
- trm5: trm5delta (deletion, cell growth assay) PMID:37787768
- trm732: trm732delta (deletion, cell growth assay) PMID:37787768
- trm734: trm734delta (deletion, cell growth assay) PMID:37787768
- trm8: trm8delta (deletion, cell growth assay) PMID:37787768
- trm82: trm82delta (deletion, cell growth assay) PMID:37787768
- trm9: trm9delta (deletion, cell growth assay) PMID:37787768
- trp1322: trp1322delta (deletion, cell growth assay) PMID:37787768
- trx2: trx2delta (deletion, cell growth assay) PMID:37787768
- tsr401: tsr401delta (deletion, cell growth assay) PMID:37787768
- tup12 (transcriptional corepressor Tup12): tup12delta (deletion, cell growth assay) PMID:37787768
- uap1: uap1delta (deletion, cell growth assay) PMID:37787768
- ubc1: ubc1delta (deletion, cell growth assay) PMID:37787768
- ubc12: ubc12delta (deletion, cell growth assay) PMID:37787768
- ubc6: ubc6delta (deletion, cell growth assay) PMID:37787768
- ubi1: ubi1delta (deletion, cell growth assay) PMID:37787768
- ubi3: ubi3delta (deletion, cell growth assay) PMID:37787768
- ubp14: ubp14delta (deletion, cell growth assay) PMID:37787768
- ubp16: ubp16delta (deletion, cell growth assay) PMID:37787768
- ubp2: ubp2delta (deletion, cell growth assay) PMID:37787768
- ubp3: ubp3delta (deletion, cell growth assay) PMID:37787768
- ubp4: ubp4delta (deletion, cell growth assay) PMID:37787768
- ubp6: ubp6delta (deletion, cell growth assay) PMID:37787768
- ubp8 (SAGA complex ubiquitin Ubp8): ubp8delta (deletion, cell growth assay) PMID:37787768
- ubr1: ubr1delta (deletion, cell growth assay) PMID:37787768
- ubx2: ubx2delta (deletion, cell growth assay) PMID:37787768
- uch2: uch2delta (deletion, cell growth assay) PMID:37787768
- uck2: uck2delta (deletion, cell growth assay) PMID:37787768
- uge1: uge1delta (deletion, cell growth assay) PMID:37787768
- ulp2: ulp2delta (deletion, cell growth assay) PMID:24818994
- ura1 (bifunctional carbamoyl-phosphate synthase/aspartate carbamoyltransferase Ura1): ura1delta (deletion, cell growth assay) PMID:37787768
- ura2: ura2delta (deletion, cell growth assay) PMID:37787768
- ura5 (orotate phosphoribosyltransferase Ura5): ura5delta (deletion, cell growth assay) PMID:37787768
- uri1: uri1delta (deletion, cell growth assay) PMID:37787768
- usp102: usp102delta (deletion, cell growth assay) PMID:37787768
- utp502 (ribonucleoprotein complex protein Utp502): utp502delta (deletion, cell growth assay) PMID:37787768
- vac7: vac7delta (deletion, cell growth assay) PMID:37787768
- vas2: vas2delta (deletion, cell growth assay) PMID:37787768
- vgl1 (vigilin): vgl1delta (deletion, cell growth assay) PMID:37787768
- vma21: vma21delta (deletion, cell growth assay) PMID:25552606
- vps11 (HOPs complex subunit Pep5/Vps11): vps11delta (deletion, cell growth assay) PMID:37787768
- vps15: vps15delta (deletion, cell growth assay) PMID:15821139; vps15delta (deletion, cell growth assay) PMID:25552606
- vps17 (retromer complex subunit Vps17): vps17delta (deletion, cell growth assay) PMID:37787768
- vps25: vps25delta (deletion, cell growth assay) PMID:37787768
- vps26: vps26delta (deletion, cell growth assay) PMID:37787768
- vps29: vps29delta (deletion, cell growth assay) PMID:37787768
- vps35 (retromer complex subunit Vps35): vps35delta (deletion, cell growth assay) PMID:37787768
- vps38: vps38delta (deletion, cell growth assay) PMID:37787768
- vps41: vps41delta (deletion, cell growth assay) PMID:37787768
- vps45: vps45delta (deletion, cell growth assay) PMID:37787768
- vps66: vps66delta (deletion, cell growth assay) PMID:37787768
- vps71: vps71delta (deletion, cell growth assay) PMID:37787768
- vps901: vps901delta (deletion, cell growth assay) PMID:37787768
- vsl1: vsl1delta (deletion, cell growth assay) PMID:37787768
- wbp4: wbp4delta (deletion, cell growth assay) PMID:37787768
- wdr44: wdr44delta (deletion, cell growth assay) PMID:37787768
- wee1: wee1delta (deletion, cell growth assay) PMID:15821139
- win1: win1delta (deletion, cell growth assay) PMID:37787768
- wis1: wis1delta (deletion, cell growth assay) PMID:15821139; wis1delta (deletion, cell growth assay) PMID:37787768
- wis2: wis2delta (deletion, cell growth assay) PMID:37787768
- wis4: wis4delta (deletion, cell growth assay) PMID:15821139
- wos2: wos2delta (deletion, cell growth assay) PMID:37787768
- wsc1: wsc1delta (deletion, cell growth assay) PMID:37787768
- wsp1 (actin assembly factor): wsp1delta (deletion, cell growth assay) PMID:37787768
- yam8: yam8delta (deletion, cell growth assay) PMID:37787768
- yar1: yar1delta (deletion, cell growth assay) PMID:37787768
- yip3: yip3delta (deletion, cell growth assay) PMID:37787768
- yip5: yip5delta (deletion, cell growth assay) PMID:37787768
- yme1: yme1delta (deletion, cell growth assay) PMID:37787768
- yme2: yme2delta (deletion, cell growth assay) PMID:25375137
- ymr1: ymr1delta (deletion, cell growth assay) PMID:37787768
- yox1: yox1delta (deletion, cell growth assay) PMID:37787768
- ypa1: ypa1delta (deletion, cell growth assay) PMID:37787768
- yps1: yps1delta (deletion, cell growth assay) PMID:37787768
- ypt7: ypt7delta (deletion, cell growth assay) PMID:37787768
- ysp2: ysp2delta (deletion, cell growth assay) PMID:37787768
- yta12: yta12delta (deletion, cell growth assay) PMID:37787768
- zhf1: zhf1delta (deletion, cell growth assay) PMID:37787768
- zip1: zip1delta (deletion, cell growth assay) PMID:37787768
- zng1: zng1delta (deletion, cell growth assay) PMID:37787768
